Organism: Caenorhabditis elegans
Source: Alliance of Genome Resources curated wild-type expression

Genes expressed here (1):
- lon-3 (Cuticle collagen lon-3): (Nematoda Life Stage, in situ reporter) PMID:12019225

Structure: H2R.ppa
Anterior daughter cell of H2R.pp, fuses into postembryonic large hypodermal syncytium hyp7.
Identifier: WBbt:0004632
Parent terms: is a hyp7 precursor cell
